MP0000462 abnormal digestive system
Mus musculus, Enrichr library MGI Mammalian Phenotype Level 3

Set type: genes associated with a phenotype

Genes (689):
Hand2, Col7a1, Smtn, Barx1, Rspo2, Il13, Kit, Foxc2, Tes, Gutl1, Gpx1, Krt6a, Sp8, Pax9, Pms2, Soat2, Smad4, Loxl1, Sall4, Gab1, Agpat2, Nr6a1, Pkd2, Nkx2-1, Gcnt3,
Serpinf1, Pigr, Pitx2, Ptk6, Icos, Hs2st1, Kcnq1, Gnrh1, Cxcr4, Ift88, Cys1, Per2, Il5, Tie1, Pitx1, Il10, Hoxc4, Pkd1, Bhlha15, Txnip, Slc51a, Sulf2, Nr5a2, Erbb3, Atp4a,
Tff3, Megf8, Sox5, Nfatc3, Man2b1, Keap1, Mgat2, Drd1, Six1, Prkg1, Rcan2, SLS, Stat3, Sst, Mmut, Il22, Htr2a, Itpr2, Ptgs1, Rb1, LRM1, Neurog3, Hdac2, Angptl4, Dlx1,
Clec7a, Dxcp2, Adam17, Gcnt4, Elavl1, Hgs, Foxh1, Pds5b, Pthlh, Pten, Pitpna, Flna, Il2, Wnt5a, Rag2, Large1, Areg, Krt8, Twist1, Smad3, Cfmq2, Cdc73, Ror2, Nuak2, Sirt1,
Lgr5, Thra, Mmp14, ABN, Shox2, Msh2, Gfus, Gad1, Eya4, Rpl38, Tcf7l1, Sox2, Hspg2, Tmpo, Hoxa2, Slit3, Acvr1, Sfn, Gast, Il10rb, Kcnj2, Bcl2, Rela, GPG3, Tff2,
Ldb1, Aebp1, Gdf11, Fut7, Kat6a, Papss2, Krt17, Rad23b, Recql4, Vcl, Cftr, Bcam, Itgb4, Smarcad1, Nil, Sharpin, Crk, Angpt2, Mn1, Dnah11, Atg16l1, Tbx10, Ceacam1, Foxd3, clf2,
E2f1, Twsg1, Sytl2, Lepr, Pdx1, Dhx40, Ednrb, Jam3, Hoxd13, Rrm2b, Rara, Npr2, Slc4a2, Inhba, Tff1, Igf2bp1, Gsc, Mark2, TMGC47, Vegfa, Zeb1, Sumo1, Zfp950, Sall3, Tcf7l2,
Mapk7, Gata4, Hoxa13, Gsk3b, Alx1, Dh, Acvr2a, Dph1, Elf3, Lmna, Il12rb2, HPMD, Slc35d1, Polg, Rbpj, Prkar1a, Fbxo11, Myo1a, Cnp, Nfix, Lamc2, Gata5, Gdf1, Fads2, Lefty2,
Atp2a2, Nos1, Mycn, Chuk, Gfra2, Lep, Rdh10, Nfkb1, Hoxc13, Wasf1, Lamb3, Dlx2, Slc12a2, Efnb1, Ret, Ctnnd1, Dlx6, Cldn15, Trp53inp1, Cybb, Nkx6-3, Hoxa5, Nr3c1, Bdkrb2, Krt5,
Apc, Ppt2, Cdon, Osr2, oel, Trp63, Mbtps1, Pot1b, Fasl, Col3a1, Etl4, Il17a, Sox17, Mnx1, Lama3, Oca2, B9d2, Iqgap1, Igh-J, Br, Glg1, Fgfr1, Col19a1, Irf6, Fkbp4,
Cdx2, Axin1, Slc4a4, Klf4, St14, Chrd, Irag1, Ece1, Rax, Gnptab, Manba, Kcnn4, Lasp1, Spink1, B2m, Tshz1, Mnt, Map3k14, Atp4b, Id2, Sox4, Msx2, Cyp26a1, Ptpn11, Creb3l2,
Jmjd6, Snord116, Pex5, Piga, Nkx2-3, Cdk4, Nhlh2, anx, Mdm2, Bdnf, Neurod1, Ehmt2, Mertk, Foxf2, DDE, Itgb1, Bmp7, Sox10, GPG1, Fzd1, Prox1, Tfpi, Ccl16-ps, Ireb2, Wnt3a,
Flt4, Slc9a4, Nherf1, GPG5, Slc27a4, Cfid, Dxcp1, Dcn, Il9, C4b, Ephx1, Gli3, Ocln, Msc, Supv3l1, Pik3cd, Nsd2, Rfng, Slc19a1, Crebbp, Pgap1, Kitl, Sox9, Top3b, Msx1,
Ikbkb, Tiparp, Klf5, Eif2ak3, Snai1, Ext1, Ercc5, Stat1, Men1, Tns3, Runx1t1, Trp53, Gli2, Bpnt2, Ffar2, Pcsk5, Ptgs2, Foxp3, Krt4, Apaf1, Ep300, Tlx2, Ppard, Dnah5, Luzp1,
Pcsk6, Sgpl1, Runx3, Mapk8, Lhx8, Cfmq1, Krt6b, Inpp5e, Stx2, Ctnnb1, Stk3, Fst, Foxa2, Dlx5, Vamp8, Glce, Col4a4, Lipa, Esr1, Nog, Sall1, Sptbn1, Psen1, Il6st, Smad2,
Hhip, Plg, Gimap5, Ptch1, Heph, Sc5d, Ltb, Ofd1, Kras, Zfp640, Pax6, Pgm3, Inha, Gnrhr, Ighmbp2, Fga, Brca1, Prcp, Spdef, Vax1, Fgf18, Sostdc1, Agtr2, Stk11, Fgfr3,
Onecut1, LRM2, Dhh, Gpr39, Grhl3, Ncoa6, GPG4, Clcn3, Araf, Col11a1, Efna5, Ndst1, Satb2, Muc2, Ncor2, E2f4, Fzd5, Rab8a, Lama5, Tbx22, Bmp1, Krt14, Agr2, Itgav, Prkdc,
Shh, Cx3cr1, Vav1, Pomgnt1, Plagl2, crn, sho, CYCSP, Prdm16, Spry2, Mcoln1, Pds5a, Cbfb, Bicc1, Rapgef2, Hspb2, Pax3, Tbx6, Aire, Dact1, Mylk, Fign, Gbx2, Ihh, Celsr3,
Pkdcc, Bcr, Mmp7, Lrp6, Gadd45gip1, Prrx1, Ccng1, Ephb2, Ip6k2, Foxf1, Rph3al, Fzd2, Kif26a, Serpini2, Eya1, Nodal, Mmp9, Trp73, Slc17a5, Slc26a3, Rab25, Sytl1, Gcnt1, Kif3a, Tfcp2l1,
Ibdq1, Lig4, Esr2, Fgfr2, Map2k1, Ascl2, Snai2, Jag2, Trps1, Ltbr, Shroom3, Hoxa10, Dsg3, Cdc25a, Sos1, Nf1, Fermt1, Cdkn1a, PBDL, Pth1r, hph1, Fgf9, Podxl, Csrnp1, Tcof1,
Atoh1, Alx3, Ednra, Terf1, Ripk4, Hoxa3, Plcg1, Gdnf, Slc9a2, Cul4a, Tfap2a, Foxp4, Ttc7, Hprt1, Chd7, Smad5, Nkx3-1, bd, Dlg1, Il4ra, Itch, Hsd11b2, Egfr, Cryab, Notch1,
Efemp1, ipv, Itgb8, Ccl21a, Foxg1, Hrh2, Mixl1, Sim2, Sav1, Pdgfc, Dmd, Zfp568, Invs, Socs2, Met, Ca2, Scrib, Ptf1a, Gfra1, Myh11, Smad1, Ezr, Lyz2, Col2a1, Nkx3-2,
Hes1, Tgfb1, Phc1, Bmp4, Pxn, Itga3, H19, Thbs1, Ccr7, Bmp5, Was, Gli1, Schip1, Plau, Hsf1, Rorc, Asph, Fgf10, Hic1, Zic3, Il25, Pcid2, Ryr1, Foxc1, Lhcgr,
Itpkb, GPG2, Ctnnbip1, Isl1, Terc, Fzd4, Errfi1, Lbr, Nfkb2, Fen1, Smo, Ptk2, Cdkn2a, Erbb2, Pkhd1, Vdr, Arid5b, Rarb, Slc26a9, Tcra, Slc9a3, Tgfb2, Eda, Sulf1, Cfc1,
Gucy1b1, Slc32a1, Acan, Cckbr, Cdkn1c, Mcm2, Cask, Atf4, Akap8, Pzp2, Folr1, Gpc3, Tbx1, Ngfr, Il2rg, Ahr, Retnlb, Grb2, Cbx2, Map3k7, Il4, Cbfa2t2, Aqp12, Jak3, Insm1,
Nlrp3, Alpl, Pygo2, Abcc4, Edn3, Wnt9b, Foxl1, Pax7, Rxra, Ccn2, Ovol2, Ilk, Col1a1, Mks1, Hk, Mcm4, Foxa1, Guca2a, Hnf1a, Meox2, Kiss1r, Atr, Cacna1s, Atg5, Plat,
Cdcs1, Fhit, Pdgfra, Slc40a1, Ctsd, Runx2, Tgfb3, Vangl2, Ptprf, Kcne2, SRT, Tox, Otx2, Foxe1, Tbx3, Edn1, Bnc2, Ca9, Cyld, Bmi1, Nckap1, Slc9a1, Tns2, Efnb2, Epb41l5,
Gabrb3, Pnn, Fgf8, Hlx, Sox11, Ccne1, Gnai2, Pbx1, Dhcr7, Cfmq3, Hoxd12, B4galt1, Ryk, Abl1
